Organism: Aspergillus nidulans FGSC A4
Source: Gene Ontology annotations
Aspect: molecular function
Evidence codes: IBA biological aspect of ancestor; IEA electronic annotation

Genes annotated directly (1):
- fmn1: enables, IBA; IEA

GO term: riboflavin kinase activity
Catalysis of the reaction: ATP + riboflavin = ADP + FMN + 2 H+.
Identifier: GO:0008531
Parent terms: is a kinase activity; is a phosphotransferase activity, alcohol group as acceptor
